# late recombination nodule

Organism: Drosophila melanogaster
Source: FlyBase phenotype annotations (phenotypic class, or the anatomical structure affected)

Genes whose perturbation gives this phenotype (1):
- mei-W68 (meiotic W68): mei-W68<1> PMID:12702679
